Transcription factor: FOXK1 (forkhead box K1)
Species: Homo sapiens
Database: TFLink, small-scale evidence

Targets (5):
- CLP1 (cleavage factor polyribonucleotide kinase subunit 1): chromatin immunoprecipitation assay, inferred by curator [GTRD, IntAct_via_DoRothEA]; PMID 27705803, 27924024, 24234451
- MCM2 (minichromosome maintenance complex component 2): chromatin immunoprecipitation assay, inferred by curator [GTRD, IntAct_via_DoRothEA]; PMID 27705803, 27924024, 24234451
- POLR2K (RNA polymerase II, I and III subunit K): chromatin immunoprecipitation assay, inferred by curator [GTRD, IntAct_via_DoRothEA, ReMap]; PMID 27705803, 29126285, 27924024, 24234451
- RPL22 (ribosomal protein L22): chromatin immunoprecipitation assay, inferred by curator [GTRD, IntAct_via_DoRothEA]; PMID 27705803, 27924024, 24234451
- TAF12 (TATA-box binding protein associated factor 12): chromatin immunoprecipitation assay, inferred by curator [GTRD, IntAct_via_DoRothEA, ReMap]; PMID 27705803, 29126285, 27924024, 24234451
